neonatal period electroclinical syndrome
Saccharomyces cerevisiae S288C, Alliance of Genome Resources disease annotations

An electroclinical syndrome with onset in the neonatal period less than 44 weeks of gestational age.

Identifier: DOID:0050702
Parent terms: is a electroclinical syndrome
Child terms with annotated genes: early infantile epileptic encephalopathy (47)
Evidence codes: IEA electronic annotation

Associated genes (1):
- MSF1 (phenylalanine--tRNA ligase): implicated via orthology, IEA based on FARS2 (Hsa), PheRS-m (Dme)

Further genes annotated to more specific terms (47):
AAT1, AAT2, AGC1, AIM10, ALA1, ALG13, APL6, ARP4, ARP7, ARV1, BNI4, CCH1, COY1, ENV9, GPA1, GPA2, GPI1, GPI10, GPI19, GUF1, HAM1, IDH1, IDH2, INP51, INP52,
INP53, MDH1, MDH2, MDH3, MSR1, PHO87, PHO90, PHO91, PLC1, RAV1, SEC1, SMC1, SPT14, SSN3, TEF1, TEF2, TPP1, UGP1, URA2, YGK3, YHL012W, YHP1
